# proximal symphalangism 1

Organism: Rattus norvegicus
Source: Alliance of Genome Resources disease annotations
Evidence codes: IEA electronic annotation

A proximal symphalangism that is characterized by ankylosis of the proximal interphalangeal joints, carpal and tarsal bone fusion, and, in some cases, conductive deafness and that has material basis in heterozygous mutation in the NOG gene on chromosome 17q22.

Associated genes (1):
- Nog (noggin): implicated via orthology, IEA based on NOG (Hsa)

Identifier: DOID:0080787
Synonyms: proximal symphalangism, 1A; SYM1; SYM1A
Parent terms: is a proximal symphalangism
